# abnormal subclavian artery morphology

Organism: Mus musculus (genes given as human orthologs)
Source: Harmonizome dataset MPO Gene-Phenotype Associations
Set type: phenotype
Association: gene-phenotype associations from phenotyping studies of knockout mice
Measurement: association by various assays depending on phenotype

any structural anomaly of the right or left subclavian arteries; the right subclavian artery normally extends from the brachiocephalic artery to the right side of the body and the left subclavian artery extends from the aortic arch to the left side of the body (Mammalian Phenotype Ontology, MP_0003395)

Genes (30):
ALDH1A2, CFC1, CHD7, CHRD, CITED2, CRKL, DNAH11, ECE1, EDN1, EDNRA, ELN, EYA1, FBLN1, FGF19, GBX2, HOXA1, KAT6A, MGRN1, MUS81, PAX3, PLXND1, PRDM1, RERE, RIPPLY3, SEC24B,
TBX1, TFAP2A, TGFB2, VANGL2, VEGFA

Link: http://www.informatics.jax.org/searches/Phat.cgi?id=MP:0003395
